Organism: Drosophila melanogaster
Source: FlyBase phenotype annotations (phenotypic class, or the anatomical structure affected)

Genes whose perturbation gives this phenotype (2):
- Dfd (Deformed): Dfd<3> (heat sensitive) PMID:8150208
- path (pathetic): path<KG06640> PMID:15843412

Phenotype: adult salivary gland
The salivary gland of the adult. It consists of two slender long, unbranched epithelial tubes of secretory epithelium that taper to form narrow ducts at their anterior end, which join to an unpaired duct (FBbt:00003137) in the neck region. The common duct connects to the salivary canal which runs through the hypopharynx and opens at its tip into the labial groove. The posterior ends of the lobes of the gland extend straight through the thorax on either side of the ventriculus and end in compact blind coils in the base of the abdomen. A suspensory muscle (FBbt:00003542) is attached to the anterior end of each lobe, near the cardia. (Miller, 1950 pg 440-1, 451).
Identifier: FBbt:00003135
Parent terms: is a salivary gland; is a ventral ectoderm derivative; part of adult digestive system
